# T cell, Skin

Organism: Mus musculus
Source: CellMarker 2.0
Tissue: Skin
Condition: normal

Marker genes (12):
- Cd28 (CD28 antigen): experiment (PMID 32453712)
- Cd3d (CD3 antigen, delta polypeptide): experiment (PMID 32453712, 33536623)
- Cd3e (CD3 antigen, epsilon polypeptide): experiment (PMID 32109378)
- Cd3g (CD3 antigen, gamma polypeptide): experiment (PMID 32978520)
- Cd4 (CD4 antigen): experiment (PMID 32453712)
- Cd8a (CD8 subunit alpha): experiment (PMID 32978520)
- Ly6c2 (lymphocyte antigen 6 family memberC2): experiment (PMID 32929361)
- Lyve1 (lymphatic vessel endothelial hyaluronan receptor 1): experiment (PMID 34716325)
- Nkg7 (natural killer cell group 7 sequence): experiment (PMID 32109378)
- Thy1 (thymus cell antigen 1, theta): experiment (PMID 32109378)
- Trgc2 (T cell receptor gamma, constant 2): experiment (PMID 33536623)
- Vcan (versican): experiment (PMID 32929361)

Cell Ontology: CL:0000084
Papers: The Molecular Anatomy of Mouse Skin during Hair Growth and Rest. Cell stem cell 2020 (PMID 32109378) | A transcriptomic map of murine and human alopecia areata. JCI insight 2020 (PMID 32453712) | Single-cell RNA-Seq reveals the transcriptional landscape and heterogeneity of skin macrophages in Vsir -/- murine psoriasis. Theranostics 2020 (PMID 32929361) | The transcription factor NRF2 enhances melanoma malignancy by blocking differentiation and inducing COX2 expression. Oncogene 2020 (PMID 32978520) | Skin-resident innate lymphoid cells converge on a pathogenic effector state. Nature 2021 (PMID 33536623) | The serine proteases dipeptidyl-peptidase 4 and urokinase are key molecules in human and mouse scar formation. Nature communications 2021 (PMID 34716325)
